Compound: TYRPHOSTIN B56
Species: Homo sapiens
Database: Probes & Drugs

Targets (21):
- ALDH1A1 (aldehyde dehydrogenase 1 family member A1): biochemical pActivity 5.05
- ALOX12 (arachidonate 12-lipoxygenase, 12S type): biochemical pActivity 4.65
- ALOX15 (arachidonate 15-lipoxygenase): biochemical pActivity 5.8
- BLM (BLM RecQ like helicase): biochemical pActivity 4.55
- CYP1A2 (cytochrome P450 family 1 subfamily A member 2): biochemical pActivity 5.4
- CYP2C19 (cytochrome P450 family 2 subfamily C member 19): biochemical pActivity 5.3
- CYP2D6 (cytochrome P450 family 2 subfamily D member 6 (gene/pseudogene)): biochemical pActivity 4.5
- CYP3A4 (cytochrome P450 family 3 subfamily A member 4): biochemical pActivity 5.5
- EGFR (epidermal growth factor receptor): biochemical pActivity 5.3
- FFP: biochemical pActivity 4.1
- GRIN1 (glutamate ionotropic receptor NMDA type subunit 1): biochemical pActivity 6.25
- GRIN2B (glutamate ionotropic receptor NMDA type subunit 2B): biochemical pActivity 6.25
- HPGD (15-hydroxyprostaglandin dehydrogenase): biochemical pActivity 5.05
- HSD17B10 (hydroxysteroid 17-beta dehydrogenase 10): biochemical pActivity 4.5
- KDM4E (lysine demethylase 4E): biochemical pActivity 5.35
- KMT2A (lysine methyltransferase 2A): biochemical pActivity 4.78
- MAPK1 (mitogen-activated protein kinase 1): biochemical pActivity 4.4
- MAPT (microtubule associated protein tau): biochemical pActivity 4.82
- MEN1 (menin 1): biochemical pActivity 4.78
- RECQL (RecQ like helicase): biochemical pActivity 5.0
- RORC (RAR related orphan receptor C): biochemical pActivity 4.65
